Organism: Canis lupus familiaris
Source: Gene Ontology annotations
Aspect: biological process
Evidence codes: IEA electronic annotation

Genes annotated directly: involved in, IEA (5):
- KIF14 (kinesin family member 14)
- SIX3 (SIX homeobox 3)
- WNT3A (Wnt family member 3A)
- NFIB (nuclear factor I B)
- DIXDC1 (DIX domain containing 1)

Further genes annotated to more specific terms (6):
AKNA, CEP120, DCT, HOOK3, NUMBL, PCM1

GO term: cell proliferation in forebrain
The creation of greater cell numbers in the forebrain due to cell division of progenitor cells.
Identifier: GO:0021846
Parent terms: is a neural precursor cell proliferation; part of forebrain development
Child terms with annotated genes: neuroblast division in subventricular zone (2); forebrain ventricular zone progenitor cell division (2); interkinetic nuclear migration (3)
